# SNORA53

Organism: Homo sapiens
Source: miEAA, NPInter mature

microRNAs (7):
- hsa-miR-103a-2-5p
- hsa-miR-219a-5p
- hsa-miR-338-3p
- hsa-miR-361-3p
- hsa-miR-494-3p
- hsa-miR-495-3p
- hsa-miR-5688
